# GO0070330 aromatase activity

Organism: Mus musculus
Source: miEAA, miRWalk GO mature

microRNAs (1):
mmu-miR-503-5p
